Mouse Motor Cortex-cluster-Pvalb+ Kank4+ GABAergic Neuron
Mus musculus, Enrichr library Azimuth 2023

Set type: marker genes of a cell type
Resource: https://azimuth.hubmapconsortium.org/

Genes (9):
Kcnc2, Lrp1b, Sox5, Il1rapl2, Pcdh9, Pvalb, Sema3e, Kank4, Erbb4
